PHOX2A (paired like homeobox 2A)
Homo sapiens, ChEA3 tissue library, urinary

Content: genes co-expressed with the factor in samples of this tissue

Co-expressed genes (300):
AC009502.1, AC111200.7, RP11-286H14.4, RP11-804H8.5, TECRP2, RPS17P2, RP11-524L6.2, AC079305.5, RP13-75G22.1, DPH3P1, VTI1BP1, RP11-438L7.3, HSPA1L, RP11-229A12.2, UBBP4, COP1P1, AC092573.2, CTD-2538A21.1, ARL6IP1P1, COX6CP16, PNKDP1, CHCHD3P3, RP11-672L10.5, RP6-29D12.3, IMMTP1,
RP11-92C4.4, RP11-161H23.10, VWA8P1, SNAP23P1, PAICSP2, RANP4, GOT2P2, ATP5F1BP1, HNRNPA1P46, RP3-432I18.1, RP11-30M20.1, RP11-481K9.4, HS6ST1P1, RP11-126D17.1, RP11-389O22.4, NPM1P8, RP11-467L13.4, MTRNR2L13, SUCLA2P3, KRT8P10, KB-1205A7.1, PSMC1P8, RPL17P51, RP11-265B8.5, ALDOAP2,
RPL19P14, RPL34P33, HSPA8P14, AC007238.1, RP6-218J18.2, BTF3L4P3, RP11-51O6.1, RP11-567G24.1, AFG3L2P1, RP11-956A19.1, RP11-829H16.2, RP11-305L7.5, HSP90AB7P, NUCKS1P1, SLC25A5P8, RP13-347D8.1, SERBP1P6, RP11-434I12.5, POTEKP, EEF1B2P2, ELL2P1, RP5-837J1.1, CYCSP42, VDAC1P2, CTB-85P21.1,
PGAM1P2, CHCHD3P1, RP1-146I3.1, PTMAP8, HNRNPA1P43, SUCLG2P2, RPS4XP3, CBX3P4, COX5BP1, RPLP1P11, RP11-129H15.4, RP1-136J15.5, CTA-714B7.4, RP11-543B16.2, RP11-490K7.1, PGK1P2, UBBP3, RPL7AP66, MRPL2P1, RP11-147K6.2, RP11-23F23.3, AC114755.4, RP11-438O11.1, CTD-2102P23.1, RPL30P14,
RP11-204K16.1, RPL35P5, RPL17P20, AC099535.4, RP3-467N11.2, NDUFB9P2, RP11-471G13.2, RP11-166J22.1, FCF1P4, COX6CP10, NDUFAF4P1, PDIA3P1, HNRNPH1P2, AC125238.2, PTBP1P, VDAC1P10, ANP32BP3, RP11-722G7.1, AC068137.13, RP11-480I12.2, YWHAQP7, RP5-1041C10.3, RPL29P24, RP11-759L5.2, HNRNPA1P18,
HMGN2P22, AC108039.1, RP11-514O12.4, RPL4P3, RBM8B, RP11-641A6.5, SLC25A5P5, RP11-549B18.3, RP4-580O19.2, PTMAP2, EIF5P1, RP11-386M24.4, PEBP1P2, RP3-406A7.3, RP11-329A14.2, SRPK2P1, RP4-800M22.1, RPS7P6, RP11-641C17.1, RPL24P4, CTC-448F2.3, ST13P18, PTGES3P1, DYNLL1P3, RPS15AP9,
LGMNP1, RP11-325P15.2, SNX6P1, RP11-214N15.5, AC010095.6, AC091654.7, RP4-775C13.1, UBE2HP1, TTC4P1, AC016716.1, ABCF2P1, AC005534.6, C1DP2, RPS23P7, RP11-440K22.1, RP11-313E4.1, RP11-355K23B.1, CCT5P2, NPM1P49, CTD-2200P10.1, RP5-836E8.1, CHCHD4P4, RP1-91J24.1, HMGB1P30, UBBP1,
RP11-451J24.1, HMGB3P31, RPL5P29, RPL7P5, EIF4A1P10, RP11-369G6.2, COPS5P1, ANP32BP1, ATP5MC2P1, RP1-319M7.2, RP11-536C10.11, RP11-124D2.7, AC013470.6, STK24P1, CTD-2122P11.1, AC005795.1, HMGB1P12, RP11-32B5.1, EIF3LP2, RP11-252I13.1, RP11-343B5.1, RAB1C, RP11-295H24.3, ATP6V1E1P1, TMED10P1,
BMPR1AP1, MAPRE1P1, WASF4P, RP11-164N20.2, TUBB4BP7, CBX3P5, EEF1A1P17, CTD-2061E19.1, RP3-507I15.1, HSPD1P8, H4C12, FRG1, ACTG1P17, PA2G4P2, FABP3P2, PKMP4, GAPDHP65, RPS7P11, RPL10P1, POTEJ, RPL18P13, RP11-603K19.1, HNRNPA3P15, CTB-52I2.4, AC009413.2,
DHX9P1, EIF3LP3, RPL36AP6, AC017079.3, FKBP1C, AP000568.2, CTB-95D12.1, RP4-791C19.1, NPM1P43, RPL36AP21, CTC-512J14.7, RP1-182O16.1, PMPCAP1, RP11-367O10.1, ALDOAP1, RPS20P35, HSP90B2P, RP11-676M6.1, CTNNA1P1, RP11-241J12.3, AC000077.2, RP11-137N23.1, RP11-154D3.1, RP11-164H5.1, RPL7AP38,
RPL7L1P12, RP11-54O7.10, RP11-488L18.1, CCT5P1, NACA3P, RP11-215P8.1, RP4-803A2.1, PA2G4P1, TOMM20P2, DNAJC19P9, HNRNPA3P1, AC083862.6, BTF3P7, LETM1P2, RP11-123M21.2, ATP5F1AP7, RP11-538P18.1, R3HDM2P2, RANP3, EEF1A1P27, SDC4P, RP11-110J1.2, PSMC1P10, AC002056.3, RAP1AP,
TCP1P1, RPS8P3, AC092569.2, PTMAP1, RP11-352B15.5, CTB-158E9.2, PIN4P1, RIOK3P1, RP11-185N2.1, RP11-58A17.2, CTAGE1, CDV3P1, RP11-385M4.2, NUCLEOLINP2, RP11-241F15.9, RPS4XP10, TLK1P1, LA16C-60G3.7, RP11-680L20.1, THAP12P6, AC104076.2, RP11-1012A1.7, UBA52P5, RP3-406A7.1, AIMP1P1
